# NDUFA13

Organism: Homo sapiens
Source: Harmonizome dataset Pathway Commons Protein-Protein Interactions
Set type: interacting protein
Association: protein-protein associations from low-throughput or high-throughput protein-protein interaction data
Measurement: association by data aggregation

NADH dehydrogenase (ubiquinone) 1 alpha subcomplex, 13. This gene encodes a subunit of the mitochondrial membrane respiratory chain NADH dehydrogenase (Complex I), which functions in the transfer of electrons from NADH to the respiratory chain. The protein is required for complex I assembly and electron transfer activity. The protein binds the signal transducers and activators of transcription 3 (STAT3) transcription factor, and can function as a tumor suppressor. The human protein purified from mitochondria migrates at approximately 16 kDa. Transcripts originating from an upstream promoter and capable of expressing a protein with a longer N-terminus have been found, but their biological validity has not been determined. [provided by RefSeq, Oct 2009] (NCBI Entrez Gene Database, 51079)

Genes (553):
BAX SEC61B PSMD2 MRPL14 MRPL3 THY1 PPP2R1A ALDH18A1 HACD3 PPP6C NDUFB9 MAIP1 DAP3 SLC16A1 LIG4 SLC25A18 SIRPA RPL5 ASPH RPSA UBC TUBB4A PRNP NDUFA10 RUVBL2
NDUFA6 STAT3 MRPL37 OAT RPLP1 CCDC124 UQCRC2 VDAC3 TMED2 ERLIN2 SRSF2 HSPA9 BCAP31 MTIF2 NEGR1 HSP90AA1 CSE1L MRPS24 RAB7A PCCB ZNG1F TOMM70 SLIRP RAB21 GRPEL1
CNTN1 RPL23A DNAJA3 NDUFA11 MRPL49 GTF3C3 DLD COX4I1 MRPS35 SUCLA2 SYP TECR PGRMC1 NDUFB3 MRM1 NDUFA5 TUBB3 MRPL2 CHCHD6 PARP1 ATP5MK VAMP3 EMD FKBP8 SNAP25
CD59 NUCLEOLIN RAB10 STIP1 MRPS34 SLC25A5 DHRS7 MRPS7 RPUSD4 MCCC2 MTG1 MRPS14 RAB11A RAB14 NDUFA12 EXOSC6 ATP5PD CA4 MMUT PDK3 EPB41L3 ALG1 NPTN SDHA NDUFV3
PHGDH LAMP1 ALDH1L2 TFRC RPL6 MRPS18B TRIM28 ECI1 MRM3 NDUFA8 NTM SARS2 PCBP2 MRPL39 MRPL46 DHCR7 GNAZ USP7 PMPCA TNS2 RPL15 RPL13 UQCRFS1 HSPA1B RPL23
MRPL10 SYNGR1 MRPL27 ATP5F1B MRPL22 NDUFB6 MRPS21 MRPL32 PMPCB LRPPRC OSBPL8 CHCHD3 MRPS16 CCDC85C CCT2 HADHA NDUFB7 PRDX5 MLF2 ATP1A1 VARS2 MRPL24 RCN2 RANBP9 ACOT9
STUB1 TWNK RPS27 STX1A ARL8A GNB1 POLR2H ATAD3B TMED10 EEF1G GNB3 PRDX4 PCBP1 RPUSD3 POLRMT TUFM M6PR ATP5F1D ETFA EIF4A1 PHB2 YWHAB C1QBP ALDOC NDUFA9
TUBB TTC1 UFL1 NUP205 NDUFA2 CYB5B NDUFB8 ALDH2 NOMO3 TIMM21 PPP2R1B RBBP4 RPL19 YME1L1 LMAN1 MRPL50 COXFA4 CALM1 TMEM205 MRPL40 GADD45GIP1 PCYOX1 MRPS28 RPL3 HK1
ATAD3A SYT2 NDUFS1 CDIPT NDUFS8 SMC4 TOMM22 PNKD YBX1 TAGLN2 VAPA CNP TRUB2 ATP5F1A GLUD1 RPN2 MRPS23 ZMPSTE24 HSP90AB1 MRPS27 RCC1L SDF4 ATP5PB TARS2 RBFA
IGF2BP2 COX6B1 SLC25A3 GID8 RPS14 CCT5 SRPRB AARS2 MRPS17 EPHX1 NME4 SLC25A12 CCT7 MRPL15 RPL12 NDUFS4 MRPL43 PTRH2 SLC1A5 ISCA1 SSBP1 COX17 LYPLAL1 SYNJ2BP TNPO2
GNB2 TMEM33 GIGYF1 SSR3 DNAJC11 FASTKD2 MOV10 MTA2 NDUFC2 SLC3A2 NDUFV2 HDHD5 SLC6A1 TUBB4B STXBP1 MRPS25 MRPL55 TPP1 ERAL1 TXN GRSF1 RPL35 VAT1 ATP2A2 ABHD12
ELOB ACADVL AIFM1 NAP1L1 MRPS2 TM9SF2 PGAM5 HTRA2 CYB5R3 YWHAZ SHMT2 PCNA RPL17 DNAJC7 TIMM10 MRPL48 LONP1 MARS1 SCO2 FLAD1 RPL8 ABCB7 PPP2CB RPLP2 DAD1
CHCHD1 MRPL1 MRPS9 ALYREF AUP1 AFG3L2 HM13 DHRS7B IRAK1 SLC25A13 PNPT1 SFXN1 MRPL20 MRPL28 MRPL9 MRPL12 AASS PGRMC2 IRS4 MRPS30 PTCD1 FANCI TUBB2A HSD17B12 RAD23A
RPL4 FANCD2 UBE3A TOP1 COQ8A NGRN YWHAG HSD17B10 TIMM23 NDUFB11 MLLT11 RPL29 EEF2 PRORP ATP5MG COX6A1 NOA1 MRPS31 CLPP SLC25A11 YWHAE ACAD9 HSPD1 RPS28 COX5A
NDUFS7 OXA1L FAM162A DNAJA2 PUSL1 RAB5C MRPL47 GTPBP10 NDUFV1 MTPAP ST13 HARS2 VIM MALSU1 HTT MRPS18A PSMD6 KPNA2 TMEM109 DNAJA1 DNAJA4 HNRNPK TIMM50 ACOT8 GCN1
LETM1 MRPL41 AP2M1 HNRNPM RUVBL1 RANBP1 STX1B BSG RPL27 COX6C MMAB MRRF ME2 IMPDH2 MRPL21 SNRPF STAT2 CANX XRN1 ELOC SV2A GTF3C5 CHP1 ATP5PO SSR4
TNPO3 CLTA CLPX RARS2 DPM1 KARS1 NDUFA7 SLC37A4 NDUFS5 HADHB SPTLC1 XRCC5 MRPL11 SEPTIN7 SCAMP3 EIF2S1 CEPT1 UBE2C PARS2 SSR1 FBN2 VDAC2 CLPB LMAN2 MAD2L1
RAB1B EPRS1 PABPC1 RPL7 SLC25A4 SKP1 TSG101 MRPS6 MRPL16 MRPL4 NSUN4 MRPS10 KPNB1 PPP2R5C TEFM ECH1 RPL26 NDUFB5 ALDH1B1 NDUFAF4 ATP1B3 RPS3A MMS19 XPO1 FAM186B
MRPL54 DHX30 CLTC ARCN1 UQCRC1 THNSL1 BAG2 BASP1 YARS2 UQCRH MRPL18 SERBP1 AURKB HNRNPDL SLC25A6 PRKDC PYCR2 MRPL58 SUPV3L1 AGK NIPSNAP1 FARS2 SEC61A1 DBT POLDIP2
MRPS15 ACTB DPYSL2 GPM6A MRPL51 VDAC1 MCAT TMX1 XPOT SLC25A1 C3 RFT1 MRPL44 ATP5MF RAB6A FASTKD1 RPL36 PUS1 GNAO1 RPL18 PLP1 METTL17 NDUFAF3 IARS1 KRTCAP2
MRPS5 RAC1 SLC25A10 MRPS22 RPS4X MRPL13 MRPL17 MRPS11 GLDC BZW1 MTRES1 IMMT NDUFB10 OPCML EEF1B2 ESYT2 TFB1M STOML2 ATP5PF PTCD3 TUBB6 SEC22B XPO5 GFAP NDUFS3
SACM1L COX5B ATP5F1C HSPBP1 DDX28 RPL22 MCU CPT2 PHB1 NDUFS2 ATXN10 RPN1 MRPS26 TFAM DIRAS2 NDUFS6 MRPL19 ATXN2L TRMT10C HNRNPD RPS6 CYC1 TMLHE RPL21 HSPA6
CCDC47 ECPAS LANCL1

Link: http://www.ncbi.nlm.nih.gov/gene/51079
